Organism: Homo sapiens
Source: ChEA3 tissue library, liver
Content: genes co-expressed with the factor in samples of this tissue

Co-expressed genes (300):
WDFY4, RASSF2, RP11-1070B7.3, CEP85L, TLR4, FGL2, ZNF124, CYBB, CTSS, ZFX, PHACTR2, ATP8A1, QKI, PREX2, PALS2, PBRM1, MMP16, ZNF644, P2RY13, EEA1, GNAQ, APPL1, N4BP2, CD86, TRIP11,
RP2, CCR1, PNPLA8, EVI2B, RP11-718B12.5, PM20D1, WDR48, NRIP1, FAM135A, RARB, MAN1A2, LRRC19, GBP4, CEP350, ERBIN, ERG, LIPA, KCTD12, TSBP1, ZBTB10, TRPM6, ZEB2, RP11-57K17.1, VPS13C, RELL1,
ATP5PDP4, GALNT8, RP11-44F14.4, BCLAF1, PAICSP5, WASHC4, BCL11A, DIPK2A, GAPT, KLHL15, TBL1XR1, RNASE6, ZNF460, GDAP2, ADA2, HINT2P1, PIK3C2A, FCF1P7, RP11-603K19.1, SELL, RC3H1, BRAFP1, MARCHF1, RP3-509L4.3, LRRC18,
FEM1B, USP9X, PKN2, C19orf38, CD84, LRRN3, SKIL, BRAF, RP13-1056D16.2, ATP8B4, CYSLTR2, RSBN1, DOCK8, ADGRB3, ZNF654, RP5-1166A24.1, PANK3, RP5-1163L11.2, LRRC70, EXOC5, MSR1, STAG1, AGO3, SLC26A2, GTF2A1,
COL14A1, TLR8, TMEM64, GNG5B, RP11-565J7.1, TCF15, BEND5, TEK, ZFYVE16, SNX13, FCHSD2, TRAV26-1, ITPR1, ZC3HAV1, PPP1R15B, UBR1, S100Z, MAF, SETX, SCN11A, MALRD1, LCOR, MYCBP2, OR52U1P, DGKE,
PCF11, MYCT1, CLASP2, TRBV5-1, LRRC4, CLECL1, RBMS3, RNF169, RP11-753B7.2, PDE12, LIFR, THRB, ETV6, AIF1, BTNL2, FGD5, CLEC5A, ARHGAP5, CD300C, SDE2, FAM180A, SNRK, FBXL4, ARHGAP31, PHC3,
TMEM168, ITGA9, CARD8, H1-1, LHFPL3, TRBV29-1, BMPR2, TCF4, TOP2B, CD80, SERPINB9, STRN3, RPL4P6, AKAP5, ZDHHC21, DOCK4, EVX2, AC006195.2, TPK1, GPR34, LRCH2, XRN1, ITSN2, YES1, PLXNA4,
FLT3, PRCP, RAB3GAP2, CD180, OR52B3P, PPP4R3B, PADI2, ZNF678, SESN3, NUP98, CERT1, PTPRB, CD300LF, TULP2, ADGRL2, ASTE1, EFCC1, IL6ST, NCKAP1L, DENND4A, FAT4, SLC9A7P1, KCNAB1, GPR22, FLI1,
BEND4, ACAP2, PDS5B, ADGRE2, RAB21, EVI5, TOR1AIP2, FPR3, UBE2W, RAP2A, CXCR2, FKBP6, SENP7, UBE2CP3, CHD1, HACE1, CAMK4, KLHL28, SIRPB1, KCNK13, AC124914.3, MTND4P15, BIRC6, TRPC5, JMJD1C,
PAG1, PAFAH1B2, SPTLC2, CNTRL, TBC1D5, RPS16P5, MNDA, CCDC171, ADGRL3, RXFP1, WDR49, SENP5, MYO9A, ZDBF2, ZBTB44, CRNKL1, ME2, TRBV20-1, HECW2, PCNX1, AFF2, NIN, DDX3X, BTNL3, RAPGEF5,
PCDH10, TRAJ1, MEF2C, LRRK2, ARL11, AP5M1, HOXD12, CTD-2540L5.9, STARD9, SLC16A7, DOCK10, ABCA1, CYRIA, PIKFYVE, MS4A7, HECTD1, KIAA1143, CPSF2, VCPIP1, PIK3CG, ZNF148, RP4-576H24.4, EXOC8, IGSF6, INTS6,
EAF2, AC069213.4, RPL17P43, THAP5, ZNF264, ARHGAP29, HNRNPA1P72, SELENOI, RP11-592P9.3, PJA2, CMTM6, PLXNC1, NEGR1, LSM3P4, LNPEP, RPL5P13, FBXW7, KIAA0586, BMPER, RO60, SLC24A1, ZNF711, TMEM154, RP11-597G23.1, LRRC8C

Transcription factor: TFEC (transcription factor EC)
